GO term: SAGA-type complex
Species: Aspergillus nidulans FGSC A4
Database: Gene Ontology annotations
Description: A histone acetyltransferase complex that acetylates nucleosomal histones H2B, H3, or H4 and is required for the expression of a subset of Pol II-transcribed genes. This complex includes the acetyltransferases GCN5/KAT2A or PCAF/KAT2B, several proteins of the ADA, SGF and SPT families, and several TBP-associate proteins (TAFs).
Identifier: GO:0070461
Synonyms: SAGA family complex
Parent terms: is a histone acetyltransferase complex
Child terms with annotated genes: SAGA complex (15); SLIK (SAGA-like) complex (4); ADA complex (3)
Aspect: cellular component
Evidence codes: IBA biological aspect of ancestor; IEA electronic annotation

Genes annotated directly (2):
- adaB (chromatin-binding transcription regulator ADA2): part of, IBA
- ANIA_10953 (TADA1 family protein): part of, IEA

Further genes annotated to more specific terms (14):
ANIA_02769, ANIA_06217, ANIA_00440, ANIA_00794, ANIA_00719, ANIA_10181, ANIA_00154, gcnE, ANIA_08232, ANIA_00292, ANIA_04670, ANIA_04894, ANIA_01645, ANIA_00668
